hepatocyte growth factor receptor binding
Rattus norvegicus, Gene Ontology annotations

Binding to an hepatocyte growth factor receptor.

Identifier: GO:0005171
Synonyms: HGF receptor binding
Parent terms: is a growth factor receptor binding
Aspect: molecular function
Evidence codes: IEA electronic annotation; ISO sequence orthology

Genes annotated directly (2):
- Esm1 (endothelial cell-specific molecule 1): enables, IEA; ISO
- Glmn (glomulin, FKBP associated protein): enables, IEA; ISO
